Gene set: Abnormal Dopamine Level MP:0001905
Species: Mus musculus
Database: Enrichr library MGI Mammalian Phenotype Level 4 2024
Set type: genes associated with a phenotype
Resource: http://www.informatics.jax.org/

Genes (22):
- Il6 (interleukin 6)
- Slc25a12 (solute carrier family 25 (mitochondrial carrier, Aralar), member 12)
- Apba1 (amyloid beta precursor protein binding family A member 1)
- Cdnf (cerebral dopamine neurotrophic factor)
- Park7 (Parkinson disease (autosomal recessive, early onset) 7)
- Pts (6-pyruvoyl-tetrahydropterin synthase)
- Mapk10 (mitogen-activated protein kinase 10)
- Drd2 (dopamine receptor D2)
- Tacr1 (tachykinin receptor 1)
- Nos3 (nitric oxide synthase 3, endothelial cell)
- Ddc (dopa decarboxylase)
- Slc22a3 (solute carrier family 22 (organic cation transporter), member 3)
- Slc23a2 (solute carrier family 23 (nucleobase transporters), member 2)
- Snap25 (synaptosomal-associated protein 25)
- Lrrk2 (leucine-rich repeat kinase 2)
- Chrm5 (cholinergic receptor, muscarinic 5)
- Nr4a2 (nuclear receptor subfamily 4, group A, member 2)
- Slc18a2 (solute carrier family 18 (vesicular monoamine), member 2)
- Slitrk2 (SLIT and NTRK-like family, member 2)
- Prkn (parkin RBR E3 ubiquitin protein ligase)
- Pnkd (paroxysmal nonkinesiogenic dyskinesia)
- Ntsr1 (neurotensin receptor 1)
